Organism: Homo sapiens
Source: DisGeNET, all sources
Class: Sign or Symptom

Score 0.1 to 0.3 (40):
SNCA, ATRX, B2M, DDX3X, EIF4G1, ELN, FGF12, GBA1, MNX1, MECP2, KMT2A, PEX1, POLR2F, PURA, SLC20A2, SOX10, TBCD, TRIO, UBE2A, PCGF2, PLA2G6, CNTNAP1, NRXN1, MORC2, POGZ,
DNAJC13, ADNP, MLYCD, SH2B1, CNTNAP2, GIGYF2, MLXIPL, OTUD6B, SETD5, VPS35, NGLY1, GATAD2B, UBA5, LRRK2, NPHP3-ACAD11

Score below 0.1, mostly text-mined (7):
CALB2, PAEP, SLC5A1, TAC1, VIPR2, SYMPK, PACC1

Disease: Chronic constipation
UMLS: C0401149
